Compound: DEURUXOLITINIB
Species: Homo sapiens
Database: Probes & Drugs

Targets (38):
- MAP4K4 (mitogen-activated protein kinase kinase kinase kinase 4): biochemical pActivity 5.4
- IKBKE (inhibitor of nuclear factor kappa B kinase subunit epsilon): biochemical pActivity 5.75
- FGFR1 (fibroblast growth factor receptor 1): biochemical pActivity 5.7
- ROCK1 (Rho associated coiled-coil containing protein kinase 1): biochemical pActivity 6.85
- LCK (LCK proto-oncogene, Src family tyrosine kinase): biochemical pActivity 5.4
- JAK3 (Janus kinase 3): biochemical pActivity 6.8
- PRKD3 (protein kinase D3): biochemical pActivity 5.5
- LTK (leukocyte receptor tyrosine kinase): biochemical pActivity 7.25
- PTK2 (protein tyrosine kinase 2): biochemical pActivity 5.45
- DYRK1A (dual specificity tyrosine phosphorylation regulated kinase 1A): biochemical pActivity 5.9
- GSK3A (glycogen synthase kinase 3 alpha): biochemical pActivity 5.65
- DYRK1B (dual specificity tyrosine phosphorylation regulated kinase 1B): biochemical pActivity 5.95
- TNK2 (tyrosine kinase non receptor 2): biochemical pActivity 6.9
- CLK4 (CDC like kinase 4): biochemical pActivity 6.7
- FYN (FYN proto-oncogene, Src family tyrosine kinase): biochemical pActivity 5.3
- GSK3B (glycogen synthase kinase 3 beta): biochemical pActivity 5.6
- CAMK2A (calcium/calmodulin dependent protein kinase II alpha): biochemical pActivity 6.65
- ALK (ALK receptor tyrosine kinase): biochemical pActivity 6.1
- GRK5 (G protein-coupled receptor kinase 5): biochemical pActivity 6.2
- PRKACA (protein kinase cAMP-activated catalytic subunit alpha): biochemical pActivity 6.85
- RET (ret proto-oncogene): biochemical pActivity 6.35
- JAK1 (Janus kinase 1): biochemical pActivity 8.48
- AURKB (aurora kinase B): biochemical pActivity 5.95
- AURKA (aurora kinase A): biochemical pActivity 5.9
- CLK2 (CDC like kinase 2): biochemical pActivity 5.75
- TAOK1 (TAO kinase 1): biochemical pActivity 5.95
- JAK2 (Janus kinase 2): biochemical pActivity 8.55; cellular pActivity 9.04
- NTRK3 (neurotrophic receptor tyrosine kinase 3): biochemical pActivity 5.7
- ABL1 (ABL proto-oncogene 1, non-receptor tyrosine kinase): biochemical pActivity 5.5
- LRRK2 (leucine rich repeat kinase 2): biochemical pActivity 7.05
- PAK4 (p21 (RAC1) activated kinase 4): biochemical pActivity 5.5
- TYK2 (tyrosine kinase 2): biochemical pActivity 8.22
- NTRK2 (neurotrophic receptor tyrosine kinase 2): biochemical pActivity 5.6
- PRKAA1 (protein kinase AMP-activated catalytic subunit alpha 1): biochemical pActivity 5.7
- DAPK3 (death associated protein kinase 3): biochemical pActivity 6.95
- CDK8 (cyclin dependent kinase 8): biochemical pActivity 5.45
- CSNK1A1 (casein kinase 1 alpha 1): biochemical pActivity 5.5
- CAMK1D (calcium/calmodulin dependent protein kinase ID): biochemical pActivity 6.35
